positive regulation of establishment of endothelial barrier
Homo sapiens, miEAA, miRPathDB GO Biological process mature

microRNAs (2):
hsa-miR-128-3p, hsa-miR-27b-3p
